# ZNF174 (zinc finger protein 174)

Organism: Homo sapiens
Source: ChEA3 tissue library, osteoblast
Content: genes co-expressed with the factor in samples of this tissue

Co-expressed genes (300):
ZNF317, KCTD2, ZBTB49, TRIM68, POMGNT2, ZSCAN32, ATG16L1, ZNF319, ELMO2, CASKIN2, IST1, PRUNE1, FASTKD5, PARS2, FOXK2, RP11-213G2.3, TMEM115, DCAF12, MAML1, BAHD1, EPS15L1, NCDN, CLPTM1, ZNF597, ADD1,
ZDHHC5, HMG20A, YTHDF1, SUFU, SHC1, ZSWIM3, ZNF777, WBP1L, DOLK, UBE2Z, ZNF384, MBTPS1, ANGEL1, FAF2, NRF1, AMIGO1, TBC1D13, SPPL3, ATXN7L3B, PI4KB, ZNF416, PHF8, GNA12, USP20, PYGO2,
NAA60, TFE3, ELL3, OSBP, PIP4K2B, TRIM27, MUL1, STRIP1, ZBTB22, TMEM86A, NSMF, TAF4, AC068134.10, ZKSCAN4, LMAN2L, TAB1, ATG13, SUSD6, ZFAND3, SLC45A4, GTF3C1, ANKS1A, SLC25A44, NHLRC1, UBN1,
DCTD, DCP1B, GSPT2, TEX261, UBE2H, PTPN23, AMER1, MVB12B, BAG3, EIF4ENIF1, ZNF629, TRAFD1, CH507-9B2.1, C19orf44, PRRC2B, PUM1, RAB5B, G3BP2, EXD2, WDR6, MT-CO2, LPCAT3, ZNF764, BBS12, ZFP37,
GGN, VPS26B, ABCD1, FAM222B, TMEM184B, MCL1, WLS, UBFD1, AHCYL1, DNAJB1, ATG9A, INTS15, BTRC, WDCP, MED12, INTS9, SMG8, ATP1A1, NRBP1, ZNF438, SLC37A1, ZNF134, UBE2Q1, TAF7, DGKD,
NCOA5, XPO7, RNF10, CASTOR1, ALG2, ATP5MF-PTCD1, AHDC1, PIK3R2, PHETA1, ATXN1L, SEC14L1, TMEM185A, NUDT17, DDX24, ZSCAN21, ZNF304, ZER1, DNAJB12, AREL1, ZNF691, FBH1, GPRASP3, ATXN7L3, ALG12, FSIP1,
ZNF408, MT-CYB, CERS2, XKR6, DGAT1, STIMATE, ARHGAP39, TBC1D22B, CBX3P2, SLC29A3, FGD1, TSSK6, ZNF512B, MT-ND2, WDR82, EXOC2, SLC61A1, EVI5L, DENND5A, SHBG, BSDC1, ZNF282, UNC119B, SPHK2, SLC25A20,
IP6K1, LRP5, GORASP2, PEX11B, GS1-259H13.13, SNPH, CNNM3, SCAMP2, PPP1R10, PSKH1, PLPP6, CUEDC1, PRICKLE3, MIEF1, EXOC7, NSMCE3, LRRC41, TM9SF1, ZNF547, DCAF1, VPS39, LDLRAP1, PABPC1L2A, EAF1, CRAMP1,
NAF1, ZNF879, ABRAXAS2, N4BP1, ZNF362, ZNF155, PSMD5, DAGLA, MORC2, MT-ND3, DTX2P1, SEC24C, TYW1, SP2, GPR107, PTPRA, ATN1, UBIAD1, USP30, ZNF142, FAM234A, ATP13A1, PRCC, LARS2, TNFRSF1A,
SPECC1L, SMG5, USP42, UBAP2L, DVL3, ABHD16A, CHST10, TNFRSF10B, CSNK1D, GBF1, PIP5K1C, CCDC120, SEMA6C, ZNF512, PRRC2A, MT-ND1, RP11-611O2.3, NMT1, UBQLN2, UBXN4, NMNAT3, ZNF24, PGAP3, COX10, PLAGL2,
FAM120B, DDX3X, TTC23, CYP7A1, EML5, NAXD, TADA2B, AAR2, ZNF582, CDRT15P14, ZBTB5, ZNF625-ZNF20, ABCF3, KSR1, ERBB2, MPZ, GCC1, ABHD4, ATP6AP1, TMBIM6, GPATCH8, ZBTB26, SDAD1, TRIM62, TBC1D14,
ENO4, PPP1R3D, JOSD1, ZNF592, PLCG1, BCR, MBD1, TSTD2, KAT5, GLUD1P3, EPHX1, ZNF687, ABCC6P2, ZNF30, NUB1, INTS5, MAP2K5, DGCR2, MYPOP, BRD3, DUSP8P5, HSD11B2, FAM53C, ZHX2, FBXW11
